microRNA set: GGCUGGA
Species: Homo sapiens
Database: miEAA, miRBase Seed family mature

microRNAs (2):
hsa-miR-3652, hsa-miR-4430
